# SLC25A15

Organism: Homo sapiens
Source: Harmonizome dataset Pathway Commons Protein-Protein Interactions
Set type: interacting protein
Association: protein-protein associations from low-throughput or high-throughput protein-protein interaction data
Measurement: association by data aggregation

solute carrier family 25 (mitochondrial carrier; ornithine transporter) member 15. This gene is a member of the mitochondrial carrier family. The encoded protein transports ornithine across the inner mitochondrial membrane from the cytosol to the mitochondrial matrix. The protein is an essential component of the urea cycle, and functions in ammonium detoxification and biosynthesis of the amino acid arginine. Mutations in this gene result in hyperornithinemia-hyperammonemia-homocitrullinuria (HHH) syndrome. There is a pseudogene of this locus on the Y chromosome.[provided by RefSeq, May 2009] (NCBI Entrez Gene Database, 10166)

Genes (2):
- UBC (ubiquitin C)
- ELAVL1 (ELAV like RNA binding protein 1)

Link: http://www.ncbi.nlm.nih.gov/gene/10166
